reduced brood size (part 2 of 2)
Caenorhabditis elegans, WormBase phenotype annotations

The characteristic number of offspring produced is lower compared to that of control animals.

Identifier: WBPhenotype:0000154
Parent terms: is a brood size variant
Child terms with annotated genes: sleep deprivation-induced brood size reduction enhanced (5); sleep deprivation-induced brood size reduction suppressed (1)

Genes whose perturbation gives this phenotype, continued:
- T24F1.10: (allele) WBPaper00036348
- mrps-21: (RNAi) WBPaper00024497
- anr-7: (allele) WBPaper00041617; (RNAi) WBPaper00041617
- Y62F5A.11: (RNAi) WBPaper00029258
- sax-7: (allele) WB:WBVar00250441
- clr-1: (RNAi) WBPaper00024497
- arx-7: (RNAi) WBPaper00029258
- smc-3: (allele) WBPaper00040249
- dyn-1: (allele) WBPaper00002892; (RNAi) WBPaper00024200; (RNAi) WBPaper00034638; 1 more
- exo-3: (allele) WBPaper00046543; (RNAi) WBPaper00035564
- lsm-7: (RNAi) WBPaper00047010
- nrf-5: (RNAi) WBPaper00029258
- ZK686.2: (RNAi) WBPaper00036019
- rog-1: (allele) WBPaper00036021; (RNAi) WBPaper00029182
- mat-3: (allele) WBPaper00065848; (RNAi) WBPaper00024497; (RNAi) WBPaper00027135; 1 more
- haf-4: (allele) WBPaper00033097
- egl-45: (allele) WBPaper00001133
- linc-37: (RNAi) WBPaper00049772
- pcp-5: (RNAi) WBPaper00024497
- mig-6 (Papilin): (RNAi) WBPaper00004504
- nog-1: (RNAi) WBPaper00024497; (RNAi) WBPaper00044873
- shn-1: (RNAi) WBPaper00024497
- sumv-2: (RNAi) WBPaper00027108
- eas-1 (putative Golgi transport protein 1): (RNAi) WBPaper00029258
- hda-2: (RNAi) WBPaper00029258
- ebax-1: (RNAi) WBPaper00029258
- hil-8: (RNAi) WBPaper00024497
- him-6: (allele) WBPaper00000179
- mrpl-32: (RNAi) WBPaper00029258
- fbxl-1: (allele) WBPaper00064447
- hsp-1: (RNAi) WBPaper00026635
- nuaf-1: (RNAi) WBPaper00029258
- bckd-1B: (RNAi) WBPaper00029258
- gas-1: (allele) WBPaper00002037
- H31G24.1: (RNAi) WBPaper00024200
- H06I04.3: (RNAi) WBPaper00036019
- fah-1: (RNAi) WBPaper00024497
- rab-3: (allele) WBPaper00027711
- tyms-1: (RNAi) WBPaper00029258
- etr-1: (RNAi) WBPaper00024497; (RNAi) WBPaper00029258
- ZK856.11 (putative RNA-binding protein EIF1AD): (RNAi) WBPaper00029258
- mrpl-22: (RNAi) WBPaper00029258
- hrpa-1 (Heterogeneous nuclear ribonucleoprotein A1): (RNAi) WBPaper00024497; (RNAi) WBPaper00027108; (RNAi) WBPaper00029258
- dyci-1 (WD_REPEATS_REGION domain-containing protein): (allele) WBPaper00064723
- hlh-8: (allele) WBPaper00036744; (allele) WBPaper00051023
- zip-2: (RNAi) WBPaper00049772
- sec-31: (RNAi) WBPaper00024200
- gpr-1: (RNAi) WBPaper00024497
- anr-1: (RNAi) WBPaper00024497
- rpl-38: (RNAi) WBPaper00029258
- unc-52: (RNAi) WBPaper00029258
- Y95D11A.1: (RNAi) WBPaper00029258
- gogo-1: (RNAi) WBPaper00029258
- 21ur-491: (allele) WBPaper00039827
- acs-2: (RNAi) WBPaper00039810
- gip-2: (RNAi) WBPaper00029258
- fasn-1: (allele) WBPaper00059615
- vps-2 (Charged multivesicular body protein 2a): (RNAi) WBPaper00024497
- oxy-4: (allele) WBPaper00033040
- rle-1: (allele) WBPaper00029081
- arp-1: (RNAi) WBPaper00024497
- syx-4: (RNAi) WBPaper00029258
- tag-335: (RNAi) WBPaper00036019
- rad-9: (allele) WBPaper00000565
- mrps-34: (RNAi) WBPaper00027135
- cki-1: (RNAi) WBPaper00029258
- dlg-1: (RNAi) WBPaper00032467
- nra-2: (allele) WBPaper00034730
- bltp-3B: (RNAi) WBPaper00028381
- vha-5: (RNAi) WBPaper00024497
- klp-19: (RNAi) WBPaper00029258; (RNAi) WBPaper00024200
- crn-6 (Cell death-related nuclease 6): (RNAi) WBPaper00029258
- cdc-14: (RNAi) WBPaper00005736
- Y57A10A.27: (RNAi) WBPaper00024497; (RNAi) WBPaper00029258
- dnj-11: (allele) WBPaper00031670
- unc-59: (RNAi) WBPaper00029258
- mrpl-44: (RNAi) WBPaper00024497
- lin-9: (allele) WBPaper00004314
- vha-20: (RNAi) WBPaper00024497
- ndub-3: (RNAi) WBPaper00029258
- blmp-1: (RNAi) WBPaper00029258
- F09A5.3: (allele) WBPaper00055896
- mes-4: (allele) WBPaper00001477
- yju-2: (RNAi) WBPaper00024497; (RNAi) WBPaper00029258
- ced-4: (allele) WBPaper00057350
- tiar-1: (RNAi) WBPaper00029258
- let-653: (RNAi) WBPaper00027135
- dars-2: (RNAi) WBPaper00029258
- nck-1: (allele) WBPaper00038275
- rtfo-1: (RNAi) WBPaper00029258
- such-1: (allele) WBPaper00037650
- ndub-8: (RNAi) WBPaper00024497
- utp-11 (putative U3 small nucleolar RNA-associated protein 11): (RNAi) WBPaper00029258
- fbf-2: (RNAi) WBPaper00029258
- VM106R.1: (RNAi) WBPaper00024497; (RNAi) WBPaper00027135
- tin-10: (RNAi) WBPaper00024877
- rbbp-5: (allele) WBPaper00038409
- fat-3: (allele) WBPaper00005233
- rfl-1: (allele) WBPaper00033469
- ifg-1 (MIF4G domain-containing protein): (RNAi) WBPaper00026846; (RNAi) WBPaper00031847
- unc-116: (RNAi) WBPaper00024200
- T01H3.11: (RNAi) WBPaper00029258
- mdt-8: (RNAi) WBPaper00029258
- dcap-1: (allele) WB:WBVar00251934
- nduf-11: (RNAi) WBPaper00024497; (RNAi) WBPaper00029258
- F54D5.5: (RNAi) WBPaper00024497
- F30A10.13: (RNAi) WBPaper00024497
- mrpl-37: (RNAi) WBPaper00029258
- hda-1: (RNAi) WBPaper00024497
- F54D12.23: (allele) WBPaper00036021
- rps-8 (Small ribosomal subunit protein eS8): (RNAi) WBPaper00036019
- eef-1A.1: (RNAi) WBPaper00039783
- rpac-19: (RNAi) WBPaper00036019
- Y73B3B.3: (RNAi) WBPaper00024200
- ubc-13: (RNAi) WBPaper00024497
- ctsa-4.2 (Carboxypeptidase): (RNAi) WBPaper00024497
- nhr-64: (RNAi) WBPaper00036075
- jun-1: (RNAi) WBPaper00029258
- eef-1A.2: (RNAi) WBPaper00039783
- prx-2: (RNAi) WBPaper00006517
- phb-2: (RNAi) WBPaper00035659; (RNAi) WBPaper00006039
- F46A9.12: (RNAi) WBPaper00028381
- dgtr-1: (RNAi) WBPaper00029258
- pptr-2: (RNAi) WBPaper00024497; (RNAi) WBPaper00028381
- lon-2: (RNAi) WBPaper00029258
- eat-6: (allele) WBPaper00031996
- ucr-1: (RNAi) WBPaper00024497
- sas-6 (Spindle assembly abnormal protein 6): (RNAi) WBPaper00024497; (RNAi) WBPaper00036019
- glb-3: (allele) WBPaper00064843
- larp-1: (allele) WBPaper00031914; (RNAi) WBPaper00027135; (RNAi) WBPaper00029258
- C08C3.7: (allele) WBPaper00001133
- pqn-59: (RNAi) WBPaper00024497
- ZK686.3: (RNAi) WBPaper00029258
- F09A5.11: (allele) WBPaper00055896
- klp-16: (RNAi) WBPaper00029258
- arx-1: (RNAi) WBPaper00024200
- osm-11: (RNAi) WBPaper00029258
- nprt-1: (RNAi) WBPaper00029258
- panl-2: (allele) WBPaper00043886
- ears-2: (RNAi) WBPaper00029258
- ect-2: (RNAi) WBPaper00024200
- rbm-22: (RNAi) WBPaper00029258
- mpk-1: (RNAi) WBPaper00024497; (RNAi) WBPaper00029258; (RNAi) WBPaper00046120
- eif-6: (RNAi) WBPaper00024497
- cod-4: (allele) WBPaper00053313
- pha-1: (RNAi) WBPaper00029258
- tost-1: (allele) WBPaper00056900
- kin-29: (allele) WBPaper00025090
- ckb-1: (RNAi) WBPaper00025177
- Y48A6C.4: (RNAi) WBPaper00024497
- D2030.3: (RNAi) WBPaper00024497
- asd-1: (RNAi) WBPaper00029258
- his-9: (RNAi) WBPaper00024497
- clk-3: (allele) WBPaper00036073
- mrpl-2: (RNAi) WBPaper00024497
- chs-1: (RNAi) WBPaper00025039
- best-24: (RNAi) WBPaper00026635
- egl-42: (allele) WBPaper00001133
- T08G5.1 (Titin): (allele) WBPaper00028866
- dpt-1: (allele) WBPaper00032884
- csnk-1: (RNAi) WBPaper00027135
- capg-2: (RNAi) WBPaper00024497
- Y43F4B.12: (RNAi) WBPaper00029258
- zig-7: (RNAi) WBPaper00046691
- F59G1.13: (allele) WB:WBVar00143592
- tut-1: (allele) WB:WBVar00250301
- Y23H5A.8: (RNAi) WBPaper00024497
- his-45: (RNAi) WBPaper00024497
- flr-1: (RNAi) WBPaper00024497
- nduf-2.2: (RNAi) WBPaper00024497
- mog-4: (RNAi) WBPaper00036019
- cgh-1: (allele) WBPaper00047010
- unc-51: (allele) WBPaper00041842
- tbp-1 (TATA-box-binding protein): (RNAi) WBPaper00024497
- ceh-24: (RNAi) WBPaper00024497
- cyk-1 (WAPL domain-containing protein): (RNAi) WBPaper00029258; (RNAi) WBPaper00024200
- pcs-1: (allele) WBPaper00033210
- cox-5A: (RNAi) WBPaper00024497; (RNAi) WBPaper00032427
- lin-35: (RNAi) WBPaper00024497
- slc-25A37: (RNAi) WBPaper00024497
- ept-1: (RNAi) WBPaper00025177
- apy-1: (RNAi) WBPaper00031456
- snr-2: (RNAi) WBPaper00029258
- Y57G11C.33: (RNAi) WBPaper00056243
- erd-2.2 (ER lumen protein-retaining receptor erd-2.2): (RNAi) WBPaper00028381
- mrpl-23: (RNAi) WBPaper00024497; (RNAi) WBPaper00029258
- pro-1: (RNAi) WBPaper00024497
- tcer-1: (allele) WBPaper00049217; (RNAi) WBPaper00029258
- rrf-3: (allele) WBPaper00035199
- ZC434.4: (RNAi) WBPaper00036019
- egl-18: (RNAi) WBPaper00029258; (RNAi) WBPaper00028381
- 21ur-7395: (allele) WBPaper00039827
- cap-2: (RNAi) WBPaper00029258
- stn-1 (Syntrophin-1): (RNAi) WBPaper00036019
- stip-1: (RNAi) WBPaper00024497; (RNAi) WBPaper00029258
- lpin-1: (RNAi) WBPaper00024497; (RNAi) WBPaper00033438
- syd-9: (allele) WBPaper00027711; (RNAi) WBPaper00029258; (RNAi) WBPaper00027711
- acox-1.1: (allele) WBPaper00039810
- F10E9.4: (RNAi) WBPaper00024497
- cpb-3 (Cytoplasmic polyadenylation element-binding protein 3): (allele) WBPaper00027619
- T06D8.2: (RNAi) WBPaper00024497
- wts-1: (RNAi) WBPaper00027135
- B0041.9: (RNAi) WBPaper00024497
- C16C8.4: (RNAi) WBPaper00024497
- cav-2: (allele) WBPaper00046406
- daao-1: (allele) WBPaper00040844
- pept-1 (Peptide transporter family 1): (RNAi) WBPaper00006186; (RNAi) WBPaper00040287
- C15A11.2: (RNAi) WBPaper00024497; (RNAi) WBPaper00029258
- hpl-2 (Chromobox protein homolog hpl-2): (allele) WBPaper00038257
- 21ur-8262: (allele) WBPaper00039827
- daf-38: (RNAi) WBPaper00029258
- F30A10.9: (RNAi) WBPaper00036019
- cogc-2: (RNAi) WBPaper00024497
- sco-1: (RNAi) WBPaper00029258
- csn-4: (RNAi) WBPaper00029258
- nduv-2: (RNAi) WBPaper00024497
- mdt-15: (allele) WBPaper00031850
- dhhc-6: (RNAi) WBPaper00029258
- pmk-2: (RNAi) WBPaper00029258
- F49E11.7: (RNAi) WBPaper00024497
- F54D12.22: (allele) WBPaper00036021
- sptf-3: (allele) WBPaper00040151; (RNAi) WBPaper00024497
- nduf-7: (RNAi) WBPaper00024497; (RNAi) WBPaper00029258
- ddo-2: (allele) WBPaper00040844
- clk-10: (allele) WBPaper00036073
- gtnt-39: (RNAi) WBPaper00029258
- C08F8.2: (RNAi) WBPaper00024497
- cdk-4: (RNAi) WBPaper00024200
- emb-26: (allele) WB:WBVar00145380
- nhr-86: (RNAi) WBPaper00025177
- K05C4.2: (RNAi) WBPaper00029258
- lrr-1: (RNAi) WBPaper00029258
- fer-1: (RNAi) WBPaper00024200
- mrpl-24: (RNAi) WBPaper00024497
- ndus-8 (putative NADH dehydrogenase): (RNAi) WBPaper00024497
- atfs-1: (allele) WBPaper00042171
- pdcd-2: (RNAi) WBPaper00027135
- icd-2: (RNAi) WBPaper00057123
- B0361.3: (RNAi) WBPaper00025177
- ykt-6 (synaptobrevin family protein): (RNAi) WBPaper00024497; (RNAi) WBPaper00029258
- capg-1: (RNAi) WBPaper00029258
- tni-3: (RNAi) WBPaper00024497
- acox-1.2: (RNAi) WBPaper00039810
- F46F11.1: (RNAi) WBPaper00024200
- vab-9: (RNAi) WBPaper00029258
- rpa-2: (RNAi) WBPaper00005736; (RNAi) WBPaper00028381
- pro-2: (RNAi) WBPaper00024497
- vps-18: (allele) WBPaper00032272
- F55F8.3: (RNAi) WBPaper00024497
- fzr-1: (RNAi) WBPaper00024200
- gos-28: (allele) WBPaper00034768
- tomm-22: (RNAi) WBPaper00024497
- mrpl-10: (RNAi) WBPaper00024497; (RNAi) WBPaper00036019
- sqv-7: (allele) WBPaper00003405
- fat-2: (allele) WBPaper00005233; (RNAi) WBPaper00024497
- ceh-27: (RNAi) WBPaper00029258
- col-35: (RNAi) WBPaper00024497; (RNAi) WBPaper00029258
- bar-1: (RNAi) WBPaper00036019
- F09F7.5: (RNAi) WBPaper00029258
- Y47G6A.15: (RNAi) WBPaper00035659
- chp-1: (RNAi) WBPaper00024497; (RNAi) WBPaper00003759
- perm-3: (RNAi) WBPaper00024497; (RNAi) WBPaper00042060
- mys-1: (RNAi) WBPaper00024497
- F34D10.3: (RNAi) WBPaper00027135
- wdr-23: (allele) WB:WBVar00250781
- wdr-5.1: (allele) WBPaper00038409
- calu-1: (allele) WBPaper00035135; (RNAi) WBPaper00035135
- str-30 (Seven TM Receptor): (RNAi) WBPaper00027108
- tin-9.1 (Mitochondrial import inner membrane translocase subunit Tim9): (RNAi) WBPaper00024877
- dab-1 (PID domain-containing protein): (RNAi) WBPaper00029258
- eri-1: (allele) WBPaper00035199
- baf-1: (allele) WBPaper00064641; (RNAi) WBPaper00024497; (RNAi) WBPaper00029258; 1 more
- mab-21: (allele) WB:WBVar00000583
- clk-1: (allele) WBPaper00036073
- rpn-9: (RNAi) WBPaper00029258
- lin-40 (DIOX_N domain-containing protein;ELM2 domain-containing protein): (RNAi) WBPaper00029258; (RNAi) WBPaper00028381
- sucl-1: (RNAi) WBPaper00028381
- rsp-8: (RNAi) WBPaper00029258
- laat-1: (RNAi) WBPaper00024497
- snpc-3.4: (RNAi) WBPaper00029258
- F36H1.17: (allele) WBPaper00055896
- pab-2: (RNAi) WBPaper00029258; (RNAi) WBPaper00028381
- F02E8.9: (allele) WBPaper00031897
- sas-5: (RNAi) WBPaper00036019
- let-522: (RNAi) WBPaper00029258
- lin-4: (allele) WB:WBVar00143592
- rpl-4: (RNAi) WBPaper00024497
- prp-31: (RNAi) WBPaper00029258
- eat-3: (RNAi) WBPaper00031851; (RNAi) WBPaper00024200
- eef-1G: (RNAi) WBPaper00024497; (RNAi) WBPaper00039783
- C06A1.6: (RNAi) WBPaper00024497
- clk-2: (allele) WBPaper00000565; (RNAi) WBPaper00004951
- clk-6: (allele) WBPaper00036073
- skr-1: (RNAi) WBPaper00024497; (RNAi) WBPaper00029258
- ubc-1 (Ubiquitin-conjugating enzyme E2 1): (RNAi) WBPaper00024497; (RNAi) WBPaper00029258
- xnd-1: (allele) WBPaper00048566
- T28D6.6: (RNAi) WBPaper00029258
- ife-2: (RNAi) WBPaper00036364
- him-2: (allele) WBPaper00000179
- sgk-1: (allele) WBPaper00032936
- src-2: (allele) WBPaper00065557; (RNAi) WBPaper00029258
- nduf-5: (RNAi) WBPaper00024497
- mir-54: (allele) WBPaper00055896
- T23D8.3: (RNAi) WBPaper00024497; (RNAi) WBPaper00029258; (RNAi) WBPaper00036019
- wve-1: (RNAi) WBPaper00029258
- let-607: (RNAi) WBPaper00024497
- eif-2beta: (allele) WBPaper00035977
- plin-1: (RNAi) WBPaper00048536
- exos-9: (RNAi) WBPaper00036019
- lin-61: (allele) WBPaper00038257; (RNAi) WBPaper00005736
- ndua-2: (RNAi) WBPaper00024497
- cul-2: (RNAi) WBPaper00028947
- clec-171: (RNAi) WBPaper00029258
- mrpl-16: (RNAi) WBPaper00024497; (RNAi) WBPaper00027135
- glit-1: (RNAi) WBPaper00029258; (RNAi) WBPaper00028381
- ftt-2: (RNAi) WBPaper00028791; (RNAi) WBPaper00005079
- egl-13: (allele) WBPaper00003386
- H18N23.2: (RNAi) WBPaper00024497
- K04G2.4: (RNAi) WBPaper00024497
- mir-80: (allele) WBPaper00055896
- rbm-42: (RNAi) WBPaper00024497; (RNAi) WBPaper00029258
- asg-1: (RNAi) WBPaper00029258
- npr-12: (RNAi) WBPaper00024497
- vha-12: (allele) WBPaper00040818
- F56F11.4 (AAA+ ATPase domain-containing protein): (RNAi) WBPaper00029258
- sqv-5: (RNAi) WBPaper00024497; (RNAi) WBPaper00025169; (RNAi) WBPaper00005867
- mop-25.2: (RNAi) WBPaper00028381
- dig-1: (allele) WB:WBVar00091423; (RNAi) WBPaper00028434
- atx-2: (RNAi) WBPaper00027135; (RNAi) WBPaper00024200
- tbg-1: (RNAi) WBPaper00028890; (RNAi) WBPaper00024200; (RNAi) WBPaper00036019
- egl-1: (allele) WBPaper00001133
- tbb-1: (RNAi) WBPaper00024497
- cor-1 (Coronin-like protein cor-1): (RNAi) WBPaper00024200
- nfs-1: (RNAi) WBPaper00024497; (RNAi) WBPaper00029258
- his-37: (RNAi) WBPaper00029258
- mrpl-54: (RNAi) WBPaper00024497; (RNAi) WBPaper00029258
- dpy-22: (RNAi) WBPaper00027135; (RNAi) WBPaper00028381
- T22H9.1: (RNAi) WBPaper00029258
- prp-19: (RNAi) WBPaper00024497; (RNAi) WBPaper00029258
- mix-1: (RNAi) WBPaper00024497
- moe-3: (RNAi) WBPaper00005454
- algn-11: (RNAi) WBPaper00029258
- utp-14 (Small-subunit processome): (RNAi) WBPaper00036019
- nmad-1: (allele) WBPaper00046746
- mtl-1: (allele) WBPaper00028866; (RNAi) WBPaper00024351
- cept-1: (RNAi) WBPaper00025177
- dpy-4: (RNAi) WBPaper00024497; (RNAi) WBPaper00029258
- fzy-1: (allele) WBPaper00029006
- dbd-5 (uncharacterized protein): (RNAi) WBPaper00006039
- T25G3.3: (RNAi) WBPaper00036019
- rsp-1: (RNAi) WBPaper00004261
- clk-5: (allele) WBPaper00036073
- dop-5: (RNAi) WBPaper00028762
- cdc-48.3 (ATPase family protein 2 homolog): (RNAi) WBPaper00024497; (RNAi) WBPaper00029258
- spe-26: (RNAi) WBPaper00029258
- ben-1: (RNAi) WBPaper00029258
- K07E12.11: (allele) WB:WBVar00091423
- dlc-1: (RNAi) WBPaper00024497
- act-4: (RNAi) WBPaper00024200
- hmg-4: (RNAi) WBPaper00036019
- isw-1: (RNAi) WBPaper00029258
- unc-15: (RNAi) WBPaper00024497; (RNAi) WBPaper00029258
- lsm-5: (RNAi) WBPaper00047010
- inx-7: (allele) WB:WBVar00251580
- sec-8 (Exocyst complex component 4): (RNAi) WBPaper00029258
- rplp-2.1: (RNAi) WBPaper00028381
- Y42H9B.3: (RNAi) WBPaper00029258
- kbp-3: (RNAi) WBPaper00036019
- Y45F10D.7: (RNAi) WBPaper00036019
- taf-12: (RNAi) WBPaper00029258
- spp-1: (allele) WBPaper00051307
- 21ur-8062: (allele) WBPaper00039827
- clk-4: (allele) WBPaper00036073
- ckb-4: (RNAi) WBPaper00025177
- dmsr-2: (RNAi) WBPaper00029258
- sun-1 (Sun domain-containing protein 1): (RNAi) WBPaper00029258
- Y25C1A.6: (RNAi) WBPaper00029258
- F48G7.9: (RNAi) WBPaper00027108
- H35B03.2: (RNAi) WBPaper00024497
- T20B12.3: (RNAi) WBPaper00036019
- ruvb-2: (RNAi) WBPaper00036019
- F45G2.8: (RNAi) WBPaper00024497; (RNAi) WBPaper00029258
- arf-1: (RNAi) WBPaper00024200
- act-2: (RNAi) WBPaper00024200
- prp-21: (RNAi) WBPaper00036019
- F47G6.t1: (RNAi) WBPaper00029258
- spcs-2: (RNAi) WBPaper00024497; (RNAi) WBPaper00024200
- col-98: (RNAi) WBPaper00027108
- sams-3: (RNAi) WBPaper00029258
- panl-3: (allele) WBPaper00043886
- citk-1: (RNAi) WBPaper00024200
- oig-3: (RNAi) WBPaper00029258
- cki-2: (allele) WBPaper00034720
- elt-2: (RNAi) WBPaper00024497
- nath-10: (RNAi) WBPaper00024497
- gldi-1: (RNAi) WBPaper00024497
- ceh-86: (RNAi) WBPaper00029258
- vhp-1: (RNAi) WBPaper00041045
- asd-2: (RNAi) WBPaper00029258
- sel-11: (allele) WBPaper00055896
- R144.11: (RNAi) WBPaper00029258
- arx-5: (RNAi) WBPaper00029258
- rad-8: (allele) WBPaper00000565
- hcf-1: (allele) WBPaper00032232
- mrps-30: (RNAi) WBPaper00025177
- swsn-1: (RNAi) WBPaper00029258
- snr-6: (RNAi) WBPaper00024497
- ifa-1: (RNAi) WBPaper00024200
- trpp-11: (RNAi) WBPaper00005736
- mrpl-51: (RNAi) WBPaper00024497
- F35G12.5 (GUN4 domain-containing protein;Ras-associating domain-containing protein;SPK domain-containing protein): (RNAi) WBPaper00029258
- slc-36.4: (RNAi) WBPaper00029258
- goa-1: (RNAi) WBPaper00027108; (RNAi) WBPaper00024200
- ZK484.10: (allele) WBPaper00033097
- rga-8: (RNAi) WBPaper00024200
- tnc-2: (RNAi) WBPaper00029258
- sec-61.G: (RNAi) WBPaper00024497
- act-3: (RNAi) WBPaper00024200
- deps-1 (P-granule-associated protein deps-1): (allele) WB:WBVar00000497; (allele) WB:WBVar00000499; (allele) WB:WBVar00000501; 1 more
- lars-1: (RNAi) WBPaper00024497
- hrg-2: (allele) WBPaper00040730; (RNAi) WBPaper00029258
- pbrm-1: (RNAi) WBPaper00027135
- gfat-2: (RNAi) WBPaper00029258
- syf-2: (RNAi) WBPaper00024497; (RNAi) WBPaper00029258
- kgb-1: (allele) WBPaper00046151
- Y42G9A.3: (RNAi) WBPaper00029258
- prps-1 (ribose-phosphate diphosphokinase): (RNAi) WBPaper00024497
- hlh-1: (RNAi) WBPaper00027135; (RNAi) WBPaper00028381
- dpy-28: (RNAi) WBPaper00027108
- akir-1: (RNAi) WBPaper00066060
- egl-47: (allele) WBPaper00001133
- W05F2.3: (RNAi) WBPaper00029258
- par-5: (RNAi) WBPaper00024497; (RNAi) WBPaper00005079
- rpb-6: (RNAi) WBPaper00024497
- cyh-1: (RNAi) WBPaper00024497
- dnj-22: (RNAi) WBPaper00024497
- dli-1: (RNAi) WBPaper00024497; (RNAi) WBPaper00036019
- prg-1: (allele) WBPaper00031903; (allele) WBPaper00031962
- vha-8: (RNAi) WBPaper00006007
- F59G1.10: (allele) WB:WBVar00143592
- abhd-5.2: (allele) WB:WBVar00094304
- cyp-42A1: (RNAi) WBPaper00029258
- lin-66: (RNAi) WBPaper00029258
- tofu-6: (allele) WBPaper00056900
- hsr-9: (RNAi) WBPaper00029258
- dnj-13: (RNAi) WBPaper00029258
- R03C1.6: (allele) WBPaper00005610
- Y87G2A.1: (RNAi) WBPaper00029258
- sox-2: (RNAi) WBPaper00024497; (RNAi) WBPaper00029258
- E02H1.1: (RNAi) WBPaper00024497
- rpl-23A.1: (RNAi) WBPaper00029258; (RNAi) WBPaper00028381
- mrpl-20: (RNAi) WBPaper00024497
- cdc-48.2: (allele) WB:WBVar00249691
- ecps-1: (RNAi) WBPaper00024200
- eif-3.F: (RNAi) WBPaper00024497
- C08A9.3: (RNAi) WBPaper00006232
- elac-2: (RNAi) WBPaper00036019
- ldp-1 (Lipid droplet localized protein): (RNAi) WBPaper00024200
- unc-73: (RNAi) WBPaper00027108; (RNAi) WBPaper00027135; (RNAi) WBPaper00024200
- rab-7: (RNAi) WBPaper00029258
- W05F2.4: (RNAi) WBPaper00029258
- mrpl-38: (RNAi) WBPaper00024497
- umps-1: (allele) WBPaper00000565; (allele) WBPaper00051307
- eps-8: (RNAi) WBPaper00024614
- yars-1: (RNAi) WBPaper00024497
- hars-1: (RNAi) WBPaper00024497; (RNAi) WBPaper00038291
- apn-1: (RNAi) WBPaper00035564
- tpst-1: (RNAi) WBPaper00029258
- egl-5: (allele) WBPaper00001133
- ceh-32: (RNAi) WBPaper00029258
- R04F11.2: (RNAi) WBPaper00024497
- vab-19: (RNAi) WBPaper00027108
- chtl-1: (RNAi) WBPaper00029258
- smd-1: (allele) WBPaper00035239
- hrpu-1: (RNAi) WBPaper00024497; (RNAi) WBPaper00029258
- mapk-15: (RNAi) WBPaper00024497
- npp-4: (RNAi) WBPaper00024497
- hlh-30: (RNAi) WBPaper00027135
- ZK792.5: (RNAi) WBPaper00024497
- fem-2 (Protein phosphatase fem-2): (allele) WBPaper00000922
- oma-2: (RNAi) WBPaper00005454; (RNAi) WBPaper00037776
- rme-1: (RNAi) WBPaper00024200
- mrps-18C: (RNAi) WBPaper00027135
- ZK484.9: (allele) WBPaper00033097
- C01G5.26: (allele) WBPaper00031962
- cyc-2.1: (RNAi) WBPaper00024497
- ntr-2: (allele) WBPaper00053007
- vps-11: (RNAi) WBPaper00029258
- his-41: (RNAi) WBPaper00029258
- ced-12: (allele) WBPaper00004897
- rpb-8: (RNAi) WBPaper00024497; (RNAi) WBPaper00029258
- sur-2: (allele) WBPaper00024311
- him-3: (allele) WBPaper00000179
- lin-49: (allele) WBPaper00006052
- K12H4.5: (RNAi) WBPaper00029258; (RNAi) WBPaper00025177; (RNAi) WBPaper00042257
- snpc-4: (RNAi) WBPaper00024497; (RNAi) WBPaper00029258
- sor-1: (RNAi) WBPaper00036019
- T27E4.7: (RNAi) WBPaper00024497
- pho-1: (RNAi) WBPaper00029258
- letm-1: (RNAi) WBPaper00024497; (RNAi) WBPaper00030827
- cdk-11.2: (RNAi) WBPaper00028381
- nrf-6: (RNAi) WBPaper00027108
- C27A12.11: (allele) WBPaper00005973
- aex-6: (RNAi) WBPaper00024497
- Y47G6A.18: (RNAi) WBPaper00024200
- gspd-1: (RNAi) WBPaper00042351
- sgo-1: (RNAi) WBPaper00024497
- K04C2.2: (RNAi) WBPaper00024200
- vgln-1: (RNAi) WBPaper00029258
- let-60: (allele) WBPaper00036021; (RNAi) WBPaper00027135; (RNAi) WBPaper00029258
- klc-1: (RNAi) WBPaper00024200
- taf-5: (RNAi) WBPaper00029258
- dsh-2: (allele) WBPaper00025200; (RNAi) WBPaper00028381
- mes-1 (Protein mes-1): (allele) WBPaper00001477
- cra-1: (RNAi) WBPaper00026635
- elo-3: (RNAi) WBPaper00029258
- W05F2.6: (RNAi) WBPaper00024497
- mrps-14: (RNAi) WBPaper00024497; (RNAi) WBPaper00029258
- klp-12: (RNAi) WBPaper00024200
- lst-1: (RNAi) WBPaper00024497
- F13E6.2: (RNAi) WBPaper00029258
- tag-267: (RNAi) WBPaper00027135; (RNAi) WBPaper00029258
- gtf-2F1: (RNAi) WBPaper00024497; (RNAi) WBPaper00029258
- ptr-25: (RNAi) WBPaper00024497
- nst-1: (allele) WBPaper00032132
- sop-3 (Mediator complex subunit 1;Mediator of RNA polymerase II transcription subunit 1.1): (RNAi) WBPaper00028381
- spt-5 (Transcription elongation factor SPT5): (RNAi) WBPaper00024497
- F44E5.1 (ATP synthase subunit e, mitochondrial): (RNAi) WBPaper00029258
- Y71F9AL.2: (RNAi) WBPaper00005736
- rps-14: (RNAi) WBPaper00024497
- comt-5: (RNAi) WBPaper00025177
- hil-6: (RNAi) WBPaper00029258
- tric-1B.1 (Trimeric intracellular cation channel type 1B.1): (RNAi) WBPaper00024497
- gfi-2 (ANK_REP_REGION domain-containing protein): (RNAi) WBPaper00029258
- let-70: (RNAi) WBPaper00024497; (RNAi) WBPaper00029258
- F59G1.12: (allele) WB:WBVar00143592
- ify-1: (RNAi) WBPaper00029258
- riok-1: (RNAi) WBPaper00024497; (RNAi) WBPaper00029258; (RNAi) WBPaper00045385
- nono-1: (RNAi) WBPaper00024497; (RNAi) WBPaper00029258
- tbb-2 (Tubulin beta-2 chain): (RNAi) WBPaper00036019
- W07G1.8: (RNAi) WBPaper00024497
- pdha-1: (RNAi) WBPaper00024497
- C31H5.6: (RNAi) WBPaper00029258
- nex-2: (RNAi) WBPaper00024200
- mes-2: (allele) WBPaper00001477
- nsun-1: (RNAi) WBPaper00060738
- apm-1 (MHD domain-containing protein): (RNAi) WBPaper00024497
- ccar-1: (allele) WB:WBVar00241462; (allele) WB:WBVar00241464
- pry-1: (RNAi) WBPaper00029258
- sod-2: (allele) WBPaper00032884; (RNAi) WBPaper00031851; (RNAi) WBPaper00006232
- cgt-3 (Ceramide glucosyltransferase 3): (RNAi) WBPaper00025177; (RNAi) WBPaper00045573
- pab-1: (RNAi) WBPaper00029258; (RNAi) WBPaper00026846; (RNAi) WBPaper00028381
- set-16: (RNAi) WBPaper00035979
- hlh-33: (RNAi) WBPaper00029258
- mec-12: (RNAi) WBPaper00027135
- F35A5.8: (RNAi) WBPaper00024200
- ndub-7: (RNAi) WBPaper00029258
- clik-1: (RNAi) WBPaper00027108
- C30F12.4: (RNAi) WBPaper00050127
- ztf-8: (allele) WBPaper00045881
- C45E1.5: (RNAi) WBPaper00036075
- evl-14: (RNAi) WBPaper00027135
- zfp-2: (RNAi) WBPaper00029258
- pfd-2: (RNAi) WBPaper00029258
- unc-62: (RNAi) WBPaper00024497
- F25H2.12: (RNAi) WBPaper00024497; (RNAi) WBPaper00029258; (RNAi) WBPaper00032999
- rpl-41.2: (RNAi) WBPaper00046691
- mtm-3: (RNAi) WBPaper00024497; (RNAi) WBPaper00027135; (RNAi) WBPaper00031664
- kin-18: (RNAi) WBPaper00027135
- klf-1 (Kruppel-like factor 1): (RNAi) WBPaper00032071
- frm-3: (RNAi) WBPaper00024497
- aos-1 (SUMO-activating enzyme subunit aos-1): (RNAi) WBPaper00024497
- H06I04.9: (RNAi) WBPaper00024497
- pptr-1: (RNAi) WBPaper00028381
- let-630: (RNAi) WBPaper00024497
- fbxa-103: (RNAi) WBPaper00024497
- rpb-11: (RNAi) WBPaper00029258
- rsr-2: (RNAi) WBPaper00029258
- dsh-1: (RNAi) WBPaper00028381
- fkh-6: (RNAi) WBPaper00005730
- tin-9.2: (RNAi) WBPaper00024497; (RNAi) WBPaper00024877
- klc-2: (RNAi) WBPaper00024200
- spg-7: (RNAi) WBPaper00035659
- F25H2.4 (MPN domain-containing protein): (RNAi) WBPaper00027108
- met-2 (Histone-lysine N-methyltransferase met-2): (allele) WBPaper00038257
- xpd-1: (RNAi) WBPaper00024497
- rev-1: (RNAi) WBPaper00005736
- H20J04.4: (RNAi) WBPaper00024497
- haf-9: (allele) WBPaper00033097
- irx-1: (RNAi) WBPaper00027135
- mir-61: (allele) WBPaper00055896
- dcr-1: (allele) WBPaper00035199
- bre-1: (allele) WBPaper00028852
- wee-1.3: (RNAi) WBPaper00032251
- ama-1: (allele) WBPaper00040140
- rpl-17: (RNAi) WBPaper00024497
- ddo-3: (allele) WBPaper00040844
- chtb-1: (RNAi) WBPaper00029258
- cls-3: (RNAi) WBPaper00024200
- dap-3: (RNAi) WBPaper00024497
- srh-16: (RNAi) WBPaper00026635
- lon-1: (allele) WBPaper00025090
- spdl-1: (RNAi) WBPaper00029258
- cbp-1: (RNAi) WBPaper00053285
- uaf-1: (RNAi) WBPaper00040695
- egl-46: (allele) WBPaper00001133
- lars-2: (RNAi) WBPaper00024497
- pdi-6: (RNAi) WBPaper00044826
- ulp-2: (RNAi) WBPaper00029258
- moa-2: (RNAi) WBPaper00029258
- egl-10 (Regulator of G-protein signaling egl-10): (allele) WBPaper00001133
- F23H11.5: (RNAi) WBPaper00024497; (RNAi) WBPaper00029258
- pri-1: (RNAi) WBPaper00024497; (RNAi) WBPaper00029258
- tir-1: (RNAi) WBPaper00029258
- hlh-25: (allele) WBPaper00048624
- end-1: (RNAi) WBPaper00029258
- lsm-4: (RNAi) WBPaper00036377; (RNAi) WBPaper00047010
- odc-1: (allele) WB:WBVar00239131
- pcyt-1: (RNAi) WBPaper00025177
- cash-1: (RNAi) WBPaper00029258
- bud-31: (RNAi) WBPaper00024497
- din-1: (allele) WBPaper00024451; (RNAi) WBPaper00027135
- him-10: (allele) WB:WBVar00144062; (RNAi) WBPaper00036019
- fln-1: (allele) WBPaper00037051; (RNAi) WBPaper00024200; (RNAi) WBPaper00037051
- exoc-8: (RNAi) WBPaper00029258
- aex-5: (RNAi) WBPaper00036019
- ttr-31: (RNAi) WBPaper00062212
- lig-1: (RNAi) WBPaper00050585
- asns-1: (RNAi) WBPaper00029258
- F13C5.2: (RNAi) WBPaper00029258
- pid-3: (allele) WBPaper00056900; (RNAi) WBPaper00056900
- sluh-7: (RNAi) WBPaper00024497; (RNAi) WBPaper00029258
- duo-1 (ubiquitinyl hydrolase 1): (RNAi) WBPaper00029258
- erl-1: (allele) WBPaper00040692
- snx-1: (RNAi) WBPaper00024200; (RNAi) WBPaper00027355
- rpom-1: (RNAi) WBPaper00024497
- htz-1: (RNAi) WBPaper00029258
- evl-18: (RNAi) WBPaper00027135
- rab-6.2: (allele) WBPaper00041559
- sft-4: (RNAi) WBPaper00029258; (RNAi) WBPaper00040287
- bcas-2: (RNAi) WBPaper00024497; (RNAi) WBPaper00029258
- ZK809.8: (RNAi) WBPaper00006517
- C27D8.1: (RNAi) WBPaper00027135
- cdk-8 (Cyclin-dependent kinase 8): (allele) WB:WBVar00250246
- smz-2: (RNAi) WBPaper00027135
- ZK512.2: (RNAi) WBPaper00036019
- pdhb-1: (RNAi) WBPaper00024497
- brf-1: (RNAi) WBPaper00046188
- clec-178: (RNAi) WBPaper00029258
- F54E2.1: (RNAi) WBPaper00024497
- nhr-67: (allele) WBPaper00039839
- F14H3.6: (RNAi) WBPaper00029258
- cox-4: (RNAi) WBPaper00032427
- cye-1: (RNAi) WBPaper00029258
- rars-1: (allele) WB:WBVar00531931

Further genes annotated to more specific terms (6):
ced-3, daf-16, R13H8.3, R13H8.4, R13H8.5, R13H8.6
